Organism: Homo sapiens
Source: singleCellBase
Tissue: Bladder

Markers, PMID 32460812 (6):
- COL6A1 (collagen type VI alpha 1 chain)
- DCN (decorin)
- PDPN (podoplanin)
- COL3A1 (collagen type III alpha 1 chain)
- FAP (fibroblast activation protein alpha)
- COL1A2 (collagen type I alpha 2 chain)

Cell type: Fibroblasts, Bladder
Papers: Single-cell RNA sequencing reveals the tumor microenvironment and facilitates strategic choices to circumvent treatment failure in a chemorefractory bladder cancer patient
